# ITPKB

Organism: Homo sapiens
Source: miEAA, NPInter mature

microRNAs (65):
hsa-miR-410-3p, hsa-miR-29b-2-5p, hsa-miR-632, hsa-miR-526b-3p, hsa-miR-373-3p, hsa-miR-346, hsa-miR-3183, hsa-miR-1283, hsa-miR-301b-3p, hsa-miR-520f-3p, hsa-miR-448, hsa-miR-483-3p, hsa-miR-454-3p, hsa-miR-212-3p, hsa-miR-20a-3p, hsa-miR-93-3p, hsa-miR-520b-3p, hsa-miR-1252-5p, hsa-miR-519d-3p, hsa-miR-4297, hsa-miR-200c-3p, hsa-miR-1258, hsa-miR-183-3p, hsa-miR-550a-3p, hsa-miR-600,
hsa-miR-520h, hsa-miR-761, hsa-miR-433-3p, hsa-miR-302a-3p, hsa-miR-1207-3p, hsa-miR-450b-3p, hsa-miR-186-3p, hsa-miR-520e-3p, hsa-miR-524-3p, hsa-miR-302d-3p, hsa-miR-106b-3p, hsa-miR-4288, hsa-miR-302b-3p, hsa-miR-301a-3p, hsa-miR-425-3p, hsa-miR-302e, hsa-miR-17-3p, hsa-miR-130a-3p, hsa-miR-372-3p, hsa-miR-4279, hsa-miR-302c-3p, hsa-miR-636, hsa-miR-143-3p, hsa-miR-520g-3p, hsa-miR-512-3p,
hsa-miR-142-3p, hsa-miR-106a-3p, hsa-miR-4273, hsa-miR-520d-3p, hsa-miR-661, hsa-miR-138-2-3p, hsa-miR-877-3p, hsa-miR-130b-3p, hsa-miR-20b-3p, hsa-miR-643, hsa-miR-4295, hsa-miR-3666, hsa-miR-2117, hsa-miR-520a-3p, hsa-miR-520c-3p
